Disease: hypertrophic cardiomyopathy 20
Species: Mus musculus
Database: Alliance of Genome Resources disease annotations
Description: A familial hypertrophic cardiomyopathy that has material basis in heterozygous mutation in the NEXN gene on chromosome 1p31.1.
Identifier: DOID:0110326
Synonyms: cardiomyopathy familial hypertrophic 20; CMH20
Parent terms: is a familial hypertrophic cardiomyopathy
Evidence codes: IEA electronic annotation; TAS traceable author statement

Associated genes (1):
- Nexn (nexilin): implicated, TAS (Nexn<tm1.1Zhh>) PMID:26659360 | implicated via orthology, IEA based on NEXN (Hsa)
